AEBP1 (AE binding protein 1)
Homo sapiens, ChEA3 tissue library, lymphatic

Content: genes co-expressed with the factor in samples of this tissue

Co-expressed genes (300):
COL16A1, CCDC3, CPE, SOD3, SMOC2, MXRA8, SLIT3, SYNDIG1, MFAP4, ASPN, ECM2, CTSK, HSPB8, SFRP1, LUM, TEAD3, GAS1, LHFPL6, CPXM2, SORBS1, CRYAB, PLPP3, FBLN2, ANGPTL2, AQP1,
COL6A1, PODN, EFEMP2, ITIH5, SCARA5, FMOD, MMP2, NFATC4, SCN4B, NEXN, RP11-481H12.1, PRELP, PHYHIP, PDLIM3, BOC, EDIL3, GLT8D2, OGN, TPM2, C1R, MFAP5, TNXB, GASK1A, AOC3, DACT1,
HSPB7, TMEM47, BCL2L2, COL6A2, HPSE2, OLFML3, C1QTNF1, TGFB3, ADAM33, GAS6, CCN5, DPT, DSTN, EDNRA, MRAS, ATP1A2, RASL12, FZD7, DCAF12L2, DPYSL3, IRAG1, TMEM74, ID4, CASQ2, MYLK,
SPARCL1, CFD, FILIP1L, PLN, ANO1, PDZRN3, LEFTY2, TPM1, MGP, ITGA7, PKP1, MYOCD, ACTA2, ADH5, MAOB, OSR2, DEPP1, COPZ2, RXRG, PARM1, HSPB2, PLAC9, MAP6, LRRC17, CNN1,
DOK5, ACKR3, TMOD1, APCDD1, PTGIS, PALLD, DES, MMP23A, KLF4, TCEAL4, FSTL1, NFIX, RERG, LMX1A, BCAM, C11orf96, PI16, RBPMS, THBS4, CD248, GPC3, C1QTNF2, RRAD, FHL2, MYOC,
DNAJB5, INMT, KANK2, ISLR, MAPK4, OSR1, DAB1, CSRP1, EGR1, ANGPTL1, PNCK, HSPB3, TENT5B, OMD, SBSPON, CRTAP, IGFBP6, FHL5, LMOD1, FBLN1, PLTP, MSRB3, RIPPLY2, HNMT, RP11-136C24.3,
NBL1, LAPTM4A, SGCD, NDN, SRF, GDF10, OSBPL1A, SPEG, TPPP3, ADGRA2, CYBRD1, TSC22D1, PDZRN4, CSRP2, RAMP2, FSTL3, KCNS2, SGCA, FAM180B, SCARA3, PLP1, GPNMB, EBF2, SHOX2, DCN,
NXPH3, CSDC2, FXYD1, TCEAL3, RAB9B, IGFBP5, HEY2, SLC26A10P, XG, ADGRL3, CCDC80, NOTCH3, SLC1A7, AC013461.1, BDH2, GSC, JPH2, CASKIN2, OLFML1, HRC, GSTM5, OLFML2B, RP11-309L24.6, HSPB2-C11orf52, RSPO3,
SLMAP, TCEAL7, CXCL14, FHL1, TNMD, CLEC3B, TRIB1, DBNDD2, SELENOM, CCN3, CRLF1, CAP2, ECRG4, PCOLCE2, ADCY5, FAM43B, PCDHB7, PPP1R12B, HIGD1AP11, PALM, SYNPO2, C1QTNF7, PDE1A, HMGCLL1, CYP4X1,
RND3, HRCT1, C1orf198, MMP28, TCEAL1, ITGA8, ANKRD29, CHRDL1, SELP, CYGB, PLAAT1, PPP1R14A, CXCL12, CPED1, ACTG2, SGCE, FILIP1, EMP1, NTRK3, NPAS4, PDLIM7, PMP22, PRRX1, MYLKP1, RCAN1,
TPD52L1, MEDAG, S100A13, PDGFC, LNP1, CILP, MT1M, TMEM35A, EN1, HAPLN2, CXCL2, PCDHB4, ELN, CYP4Z1, PROS1, PAMR1, ENTREP1, GADD45B, PI15, THBD, VEGFB, C1S, KCNMB1, TUBAL3, SOCS3,
AGTR1, TNS2, SMIM10, GSN, SSC5D, FUNDC2, ALDH1B1, PDE5A, TRPC4, SH3BGR, FERMT2, HOXC10, TAGLN, EMILIN3, RAMP3, ITGB4, DTNA, NPTN, PLA2G5, PLPPR4, ROBO3, FABP3, ZCCHC24, MYH11, BMERB1
